# epha10

Organism: Homo sapiens
Source: Harmonizome dataset GeneRIF Biological Term Annotations
Set type: biological term
Association: gene-biological term associations from literature-supported statements describing functions of genes
Measurement: association by literature curation

EPH receptor A10. Ephrin receptors, the largest subfamily of receptor tyrosine kinases (RTKs), and their ephrin ligands are important mediators of cell-cell communication regulating cell attachment, shape, and mobility in neuronal and epithelial cells (Aasheim et al., 2005 [PubMed 15777695]). See MIM 179610 for additional background on Eph receptors and ephrins.[supplied by OMIM, Mar 2008] (NCBI Entrez Gene Database, 284656)

Genes (3):
EFNA4, EPHA10, EPHB6
